Disease: hyperandrogenism
Species: Homo sapiens
Database: Alliance of Genome Resources disease annotations
Description: A condition caused by the excessive secretion of ANDROGENS from the ADRENAL CORTEX; the OVARIES; or the TESTES. The clinical significance in males is negligible. In women, the common manifestations are HIRSUTISM and VIRILISM as seen in patients with POLYCYSTIC OVARY SYNDROME and ADRENOCORTICAL HYPERFUNCTION.
Identifier: DOID:11613
Synonyms: hyperandrogenization syndrome
Parent terms: is a disorder of sexual development; is a Adrenogenital Syndrome; is a 46, XX Disorders of Sex Development
Child terms with annotated genes: cortisone reductase deficiency (2); Mullerian aplasia and hyperandrogenism (1)
Evidence codes: IAGP association of genotype and phenotype; IEA electronic annotation

Associated genes (3):
- PPARG (peroxisome proliferator activated receptor gamma): marker via orthology, IEA based on Pparg (Rno)
- IL6ST (interleukin 6 cytokine family signal transducer): implicated, IAGP PMID:12917504
- POMC (proopiomelanocortin): implicated via orthology, IEA based on pomca (Dre)

Further genes annotated to more specific terms (3):
- H6PD (hexose-6-phosphate dehydrogenase/glucose 1-dehydrogenase)
- HSD11B1 (hydroxysteroid 11-beta dehydrogenase 1)
- WNT4 (Wnt family member 4)
